Phenotype: Increased circulating hypoxanthine concentration
Species: Homo sapiens
Database: Human Phenotype Ontology gene annotations
Description: Elevated concentration of hypoxanthine in the blood circulation.
Identifier: HP:0034333
Synonyms: Hypoxanthine high in blood
Parent terms: is a Elevated circulating purine concentration

Genes with this phenotype in their diseases (1):
- MOCOS (molybdenum cofactor sulfurase): xanthinuria type II (OMIM:603592)
